Organism: Sus scrofa
Source: Gene Ontology annotations
Aspect: biological process
Evidence codes: IBA biological aspect of ancestor; IEA electronic annotation

Genes annotated directly (5):
- GJA8 (gap junction protein alpha 8): involved in, IBA; IEA
- GJB6 (gap junction protein beta 6): involved in, IBA; IEA
- GJA3 (gap junction protein alpha 3): involved in, IEA
- GJB2 (gap junction protein beta 2): involved in, IBA; IEA
- GJB4 (gap junction protein beta 4): involved in, IEA

GO term: gap junction-mediated intercellular transport
The movement of substances between cells via gap junctions. A gap junction is a fine cytoplasmic channel, found in animal cells, that connects the cytoplasm of one cell to that of an adjacent cell, allowing ions and other molecules to pass freely between the two cells.
Identifier: GO:1990349
Parent terms: is a intercellular transport
